Disease: pleuropulmonary blastoma
Species: Homo sapiens
Database: Rat Genome Database disease ontology annotations
Description: A pulmonary blastoma that derives from the lung or pleural cavity.
Identifier: DOID:4769
Synonyms: DICER1-RELATED PLEUROPULMONARY BLASTOMA CANCER PREDISPOSITION SYNDROME; PPB; PPB familial tumor and dysplasia syndrome; PPBFTDS
Parent terms: is a pulmonary blastoma
Evidence codes: EXP inferred from experiment; IAGP association of genotype and phenotype; ISO sequence orthology; ISS sequence or structural similarity

Genes annotated directly (5):
- BCORL1 (BCL6 corepressor like 1): IAGP from ClinVar PMID:27993330
- DICER1 (dicer 1, ribonuclease III): EXP from CTD; IAGP from ClinVar; IAGP from ClinVar PMID:15242644; 40 more
- FGF9 (fibroblast growth factor 9): ISS from MouseDO
- TP53 (tumor protein p53): IAGP from ClinVar PMID:10732753
- YY1 (YY1 transcription factor): ISS from MouseDO
